Organism: Homo sapiens
Source: Probes & Drugs

Targets (4):
- PPO2: biochemical pActivity 4.77
- AMYS: biochemical pActivity 4.06
- KCNK10 (potassium two pore domain channel subfamily K member 10): cellular pActivity 4.21
- FUCA1 (alpha-L-fucosidase 1): biochemical pActivity 4.04

Compound: PD181898
